# sms

Organism: Homo sapiens
Source: Harmonizome dataset GeneRIF Biological Term Annotations
Set type: biological term
Association: gene-biological term associations from literature-supported statements describing functions of genes
Measurement: association by literature curation

spermine synthase. This gene encodes a protein belonging to the spermidine/spermin synthase family. Pseudogenes of this gene are located on chromosomes 1, 5, 6 and X. Mutations in this gene are associated with X-linked Snyder-Robinson mental retardation syndrome. Multiple transcript variants encoding different isoforms have been found for this gene. [provided by RefSeq, May 2012] (NCBI Entrez Gene Database, 6611)

Genes (9):
MYCN, SAT1, ATP7B, SMS, TBC1D25, SGMS2, SMOX, SGMS1, RAI1
